# MP:0002357 abnormal spleen white pulp morphology

Organism: Mus musculus
Source: Enrichr library MGI Mammalian Phenotype 2017
Set type: genes associated with a phenotype

Genes (40):
Abl1 Alox15 Apcs Asxl1 Bcl2 Bmi1 Cacybp Cdkn1c Ctsd Cxcr2 Cxcr4 Dock2 E2f2 Eps15 Fads2 Fos Foxp3 Hprt1 Ifng Ighm Inca1 Jak3 Lat Lta Ltb
Mitf Nfkb2 Pcsk1 Pfdn1 Prkdc Runx1 Ryr2 Sharpin Socs1 Spib Tcirg1 THUMPD3-AS1 Tnf Trp53 Twist2
